Relations of Homo sapiens LAG3 in MSigDB transcription factor motif sets, through Pathway Commons

LAG3 has its expression controlled by ELF1; ETS1; ETS2; ETV4; FOXF2; FOXO1; FOXO3; FOXO4; FOXQ1; ITGAL; MAZ; PAX3; PAX4; SMAD1; STAT6; TFAP4; VDR; ZEB1.